HYCC1 (Homo sapiens): relations recorded in curated interaction databases

HYCC1 interacts with AHCY (IntAct) [PMID 28877994]; BACE2 (BioGRID) [PMID 33961781]; C2orf50 (BioGRID) [PMID 33961781]; CCNDBP1 (IntAct/BioGRID) [PMID 26871637]; CDH1 (BioGRID) [PMID 25468996]; CTTN (IntAct) [PMID 28877994]; DGCR2 (BioGRID) [PMID 33961781]; DVL2 (BioGRID) [PMID 34299191]; FHL3 (IntAct/BioGRID) [PMID 26871637]; GAN (BioGRID) [PMID 26460568]; GC (IntAct/BioGRID) [PMID 28514442, 33961781]; GPR17 (BioGRID) [PMID 33961781]; HRAS (IntAct) [PMID 30194290]; KCNK3 (IntAct) [PMID 36012204]; KIF14 (BioGRID) [PMID 31586073]; KRAS (IntAct/BioGRID) [PMID 30194290, 34079125]; LPAR6 (IntAct/BioGRID) [PMID 26186194, 28514442, 33961781]; MEOX2 (BioGRID) [PMID 26871637]; NAPA (IntAct) [PMID 28877994]; NAPG (IntAct) [PMID 28877994]; NR2F2 (IntAct/BioGRID) [PMID 28514442]; NRAS (IntAct/BioGRID) [PMID 30194290, 30639242]; P2RX5 (IntAct/BioGRID) [PMID 28514442, 33961781]; P2RY8 (BioGRID) [PMID 26186194]; PHGDH (IntAct) [PMID 28877994].
HYCC1 interacts with PI4KA (BioGRID) [PMID 33961781, 35271311]; PLEKHA7 (IntAct) [PMID 28877994]; PRKN (BioGRID) [PMID 35256949]; RAB35 (BioGRID) [PMID 34079125]; RGS20 (IntAct/BioGRID) [PMID 28514442, 33961781]; RHOB (BioGRID) [PMID 31871319, 34079125]; RHOF (BioGRID) [PMID 31871319]; RPGR (IntAct/BioGRID) [PMID 28514442, 33961781]; RPN1 (IntAct) [PMID 28877994]; RPRD1B (IntAct) [PMID 28877994]; RPSA (IntAct) [PMID 28877994]; RRBP1 (IntAct) [PMID 28877994]; RSPRY1 (IntAct) [PMID 28877994]; SAFB (IntAct) [PMID 28877994]; SDC4 (IntAct) [PMID 28877994]; SEC13 (IntAct) [PMID 28877994]; SEC23A (IntAct) [PMID 28877994]; SEC23B (IntAct) [PMID 28877994]; SEC24C (IntAct) [PMID 28877994]; SEH1L (IntAct) [PMID 28877994]; SEMA7A (IntAct) [PMID 28877994]; SEPHS1 (IntAct) [PMID 28877994]; SEPTIN2 (IntAct) [PMID 28877994]; SEPTIN7 (IntAct) [PMID 28877994]; SERPINH1 (IntAct) [PMID 28877994].
HYCC1 interacts with SET (IntAct) [PMID 28877994]; SETD1A (IntAct) [PMID 28877994]; SF1 (IntAct) [PMID 28877994]; SFPQ (IntAct) [PMID 28877994]; SGF29 (IntAct) [PMID 28877994]; SGTA (IntAct) [PMID 28877994]; SH3GL1 (IntAct) [PMID 28877994]; SH3KBP1 (IntAct) [PMID 28877994]; SHKBP1 (IntAct) [PMID 28877994]; SHPK (IntAct/BioGRID) [PMID 28514442, 33961781]; SIPA1L3 (IntAct) [PMID 28877994]; SLBP (IntAct) [PMID 28877994]; SMN1 (IntAct) [PMID 28877994]; SMN2 (IntAct) [PMID 28877994]; SMTN (IntAct) [PMID 28877994]; SNRNP70 (IntAct) [PMID 28877994]; SNW1 (IntAct) [PMID 28877994]; SNX9 (IntAct) [PMID 28877994]; SORBS1 (IntAct) [PMID 28877994]; SORBS2 (IntAct) [PMID 28877994]; SPINT1 (IntAct) [PMID 28877994]; SPTAN1 (IntAct) [PMID 28877994]; SPTBN1 (IntAct) [PMID 28877994]; SQSTM1 (IntAct) [PMID 28877994]; SRC (IntAct) [PMID 28877994].
HYCC1 interacts with SRRM2 (IntAct) [PMID 28877994]; SRRT (IntAct) [PMID 28877994]; SSR1 (IntAct) [PMID 28877994]; STOML2 (IntAct) [PMID 28877994]; STON2 (IntAct) [PMID 28877994]; TACSTD2 (BioGRID) [PMID 33961781]; TRIM27 (IntAct/BioGRID) [PMID 26871637]; TTC7B (IntAct/BioGRID) [PMID 32296183]; TULP3 (BioGRID) [PMID 33187986]; YWHAE (BioGRID) [PMID 35271311]; ZRANB1 (BioGRID) [PMID 35944360].
HYCC1 is in a complex with GSPT2 (CORUM) [PMID 26571211]; PI4KA (CORUM) [PMID 26571211]; TTC7B (CORUM) [PMID 26571211].